Gene list: Nicotinic acetylcholine receptor signaling pathway
Species: Homo sapiens
Database: Harmonizome dataset PANTHER Pathways
Link: http://www.pantherdb.org/pathway/pathDetail.do?clsAccession=P00044
Set type: pathway
Association: protein-pathway associations from curated pathways
Measurement: association by literature curation

Genes (62):
- ACHE (acetylcholinesterase (Yt blood group))
- ACTA1 (actin alpha 1, skeletal muscle)
- ACTA2 (actin alpha 2, smooth muscle)
- ACTB (actin beta)
- ACTBL2 (actin beta like 2)
- ACTC1 (actin alpha cardiac muscle 1)
- ACTG1 (actin gamma 1)
- ACTG2 (actin gamma 2, smooth muscle)
- ACTR1A (actin related protein 1A)
- ACTR1B (actin related protein 1B)
- BCHE (butyrylcholinesterase)
- CHAT (choline O-acetyltransferase)
- CHRFAM7A (CHRNA7 (exons 5-10) and FAM7A (exons A-E) fusion)
- CHRNA1 (cholinergic receptor nicotinic alpha 1 subunit)
- CHRNA10 (cholinergic receptor nicotinic alpha 10 subunit)
- CHRNA2 (cholinergic receptor nicotinic alpha 2 subunit)
- CHRNA3 (cholinergic receptor nicotinic alpha 3 subunit)
- CHRNA4 (cholinergic receptor nicotinic alpha 4 subunit)
- CHRNA5 (cholinergic receptor nicotinic alpha 5 subunit)
- CHRNA6 (cholinergic receptor nicotinic alpha 6 subunit)
- CHRNA9 (cholinergic receptor nicotinic alpha 9 subunit)
- CHRNB1 (cholinergic receptor nicotinic beta 1 subunit)
- CHRNB2 (cholinergic receptor nicotinic beta 2 subunit)
- CHRNB3 (cholinergic receptor nicotinic beta 3 subunit)
- CHRNB4 (cholinergic receptor nicotinic beta 4 subunit)
- CHRND (cholinergic receptor nicotinic delta subunit)
- CHRNE (cholinergic receptor nicotinic epsilon subunit)
- CHRNG (cholinergic receptor nicotinic gamma subunit)
- MYH1 (myosin heavy chain 1)
- MYH10 (myosin heavy chain 10)
- MYH11 (myosin heavy chain 11)
- MYH13 (myosin heavy chain 13)
- MYH14 (myosin heavy chain 14)
- MYH15 (myosin heavy chain 15)
- MYH2 (myosin heavy chain 2)
- MYH3 (myosin heavy chain 3)
- MYH4 (myosin heavy chain 4)
- MYH6 (myosin heavy chain 6)
- MYH7 (myosin heavy chain 7)
- MYH7B (myosin heavy chain 7B)
- MYH8 (myosin heavy chain 8)
- MYH9 (myosin heavy chain 9)
- MYO16 (myosin XVI)
- MYO1E (myosin IE)
- MYO3A (myosin IIIA)
- MYO3B (myosin IIIB)
- MYO6 (myosin VI)
- SLC18A3 (solute carrier family 18 member A3)
- SLC5A7 (solute carrier family 5 member 7)
- SNAP23 (synaptosome associated protein 23)
- SNAP25 (synaptosome associated protein 25)
- SNAP29 (synaptosome associated protein 29)
- STX11 (syntaxin 11)
- STX16 (syntaxin 16)
- STX19 (syntaxin 19)
- STX1A (syntaxin 1A)
- STX1B (syntaxin 1B)
- STX4 (syntaxin 4)
- VAMP1 (vesicle associated membrane protein 1)
- VAMP2 (vesicle associated membrane protein 2)
- VAMP3 (vesicle associated membrane protein 3)
- VAMP8 (vesicle associated membrane protein 8)
